Transcription factor: LMX1B (LIM homeobox transcription factor 1 beta)
Species: Homo sapiens
Database: ChEA3 tissue library, pancreas
Content: genes co-expressed with the factor in samples of this tissue

Co-expressed genes (300):
SLC34A3, RNF224, AQP10, VTN, PROC, MVB12B, LMX1A, PPP2R3B, HES6, DDC, CHGA, KCNH6, PNMA3, FAM181B, RPRM, GLYATL3, HS3ST4, LLGL1, NIPSNAP1, CDHR3, DPP10, RCOR2, C2CD4C, CASKIN1, ELFN1,
FAM171A2, RPRML, ARX, PPP6R2P1, FTCD, FEV, ARID3A, CERS1, SERPINF2, VWA5B2, F7, RP11-40A7.2, PGM5P4, ACSS3, BTBD17, GFRA3, FAR2P4, ITIH1, TMEM190, GLTPD2, RP11-404K5.2, GPR50, CBARP, MFAP4, VSTM2L,
BTG2, TMEM121B, CCDC154, CECR2, HIC2, DCX, NPW, KCNT2, FGF11, NRXN3, AC104131.1, LARP7P4, SLC18A1, WSB1, BRSK2, ASIC5, SI, PAX4, FIGNL2, RYR1, LRRTM1, C5, HES1, PLD3, KLHDC8B,
CYSRT1, ZMYM3, GALNT16, GPBAR1, SFRP1, MTND4P1, RIMBP2, IRX1, GATA4, LY6H, KCTD12, QPRT, CELSR2, IHH, SOX1, ADGRG4, EMID1, ZNF764, ERICH3, RP11-304C16.2, KCNH8, LIN7A, JPH3, PCDHB5, CAMKV,
PCDHGB4, CAMSAP3, CRTC1, TF, ELAVL2, SERPINA11, CTPS2, CDKN1C, FOXA2, FGD1, VWCE, PRODH2, TPH1, CLSTN3, GPC2, AGT, AC023274.6, TLCD4, LRCH2, CDH12, SOX12, SBK1, CACNA2D1, ARID3B, ASIC4,
HPN, DOP1B, SEZ6L, NHSL1, CADM3, IGDCC3, IGF2BP1, ZFTA, VPS37D, DENND2A, IGDCC4, OCA2, RDH12, CCDC162P, ADORA2A, NPHS2, ZNF74, FOXA1, DUSP15, PCDHB2, PBXIP1, BCL7A, CCDC8, CTXN1, CLCN5,
POU3F4, RP5-961K14.1, PLPPR3, KDM5B, CHST13, IRF2BP2, EXOC7, COL26A1, USP22, TCP10L2, SOX11, LHFPL1, LRRC4B, VIL1, CBX2, PCBP4, TSPAN32, CYP4F27P, TFAP2B, NR2F6, DNMT3A, ACVR2B, TBC1D16, GUCY2C, SMTNL2,
DPYSL5, FAM53C, PARD6G, FBRSL1, RNF208, PLCG1, NLGN4X, TMEM178A, IRF2BPL, FREM2, RP4-669L17.8, RP11-261B23.1, RP11-433A19.2, BIN1, PBX2, ARL5B, AC004006.2, LCN9, APOE, PHB1P17, DLL1, DDN, HNRNPA0, CRABP1, BCAM,
LIN28B, CLDN19, ISX, NDNF, SSC4D, SEMA3D, CPXM1, TIA1, CXXC4, CALCR, UGT2B24P, ASIC1, KCNN1, RP11-656G20.1, MPPED1, SLC16A2, BRSK1, SYAP1, CELSR3, TMEM164, TCF3, PRTG, DBN1, OR2L5, DPY19L3,
CEBPA, DSP, P3H1, TRIM24, TMEFF1, TESMIN, SCN5A, GTF2I, PVALEF, TUBB2B, MAGED4B, RP11-589F5.4, NHLRC4, NEUROD4, PROX1, DEFA6, TP53INP1, FAR2P1, TGIF2, UGT3A1, ECE1, MLN, GNAT1, RTN4RL1, BHLHE23,
PCDHA10, PABPC5, FAM131B, HELT, AC124312.1, SLC38A3, APC2, VGLL2, PTMS, CERS4, PANX3, NREP, GABRA5, E2F5, OR4F2P, PLS3, RP11-96L14.8, RAD1P2, LRP6, MAGEA4, NINL, NEUROG3, ZBTB39, ARHGAP42P2, SMIM10L2B,
DCC, CTNND2, CACNA1I, APOC3, PTCHD3P3, TBX22, PALM, YPEL4, AGPAT4, PLCXD1, ADGRL1, MEX3B, GIPR, MEX3A, IGFBPL1, FAM220CP, KIF19, RP11-185O21.1, MID1IP1, LRP1B, ASXL1, ABCB10, GAL3ST3, PRKAB2, BRINP2
